microRNA set: FAM66E
Species: Homo sapiens
Database: miEAA, NPInter mature

microRNAs (19):
hsa-miR-30e-3p, hsa-miR-30a-3p, hsa-miR-1244, hsa-miR-3129-5p, hsa-miR-199a-3p, hsa-miR-2276-3p, hsa-miR-199b-3p, hsa-miR-124-3p, hsa-miR-147a, hsa-miR-646, hsa-miR-512-3p, hsa-miR-579-3p, hsa-miR-222-3p, hsa-miR-1206, hsa-miR-372-3p, hsa-miR-3166, hsa-miR-302c-3p, hsa-miR-30d-3p, hsa-miR-4291
